microRNA set: mRNA methylation (GO:0080009)
Species: Mus musculus
Database: miEAA, GO Annotations indirect mature

microRNAs (17):
mmu-miR-345-5p, mmu-miR-466q, mmu-miR-500-3p, mmu-miR-691, mmu-miR-669c-3p, mmu-miR-501-3p, mmu-miR-873a-5p, mmu-miR-697, mmu-miR-7684-3p, mmu-miR-124-3p, mmu-miR-324-3p, mmu-miR-1930-5p, mmu-miR-466f-3p, mmu-miR-17-5p, mmu-miR-19b-3p, mmu-miR-875-3p, mmu-miR-467f
